Organism: Homo sapiens
Source: Gene Ontology annotations
Aspect: cellular component
Evidence codes: EXP inferred from experiment; IBA biological aspect of ancestor; IDA direct assay; IEA electronic annotation; IMP mutant phenotype; IPI physical interaction; ISS sequence or structural similarity; NAS non-traceable author statement; TAS traceable author statement

Genes annotated directly (211):
- ACKR2: located in, EXP PMID:18201974; IEA
- ACKR3: located in, EXP PMID:22457824; IEA
- ADRB1: located in, IDA PMID:21540189
- AGER: located in, EXP PMID:22509345; IEA
- ALS2: located in, IDA PMID:12837691
- ANKFY1: located in, IDA PMID:15328530; EXP PMID:22284051; EXP PMID:29959197; IEA
- ANKRD13B: located in, IDA (part of perinuclear region of cytoplasm) PMID:22298428; IEA
- ANKRD27: is active in, IBA | located in, IDA PMID:16525121; IDA PMID:24856514; IEA
- AOC3 (amine oxidase copper containing 3): is active in, IBA | part of, IDA PMID:23474851
- AP1B1: located in, NAS PMID:23247405
- AP1G1: located in, NAS PMID:23247405
- AP1M1: located in, NAS PMID:23247405
- AP1S1: located in, NAS PMID:23247405
- AP1S2: located in, NAS PMID:23247405
- AP1S3: located in, NAS PMID:23247405
- AP3B1: located in, NAS PMID:23247405
- AP3B2: located in, NAS PMID:23247405
- AP3D1: located in, NAS PMID:23247405
- AP3M1: located in, NAS PMID:23247405
- AP3M2: located in, NAS PMID:23247405
- AP3S1: located in, NAS PMID:23247405
- AP3S2: located in, NAS PMID:23247405
- AP4M1: located in, EXP PMID:20230749; ISS; IEA
- APBB2: located in, IDA PMID:14527950; IEA
- APOA5 (apolipoprotein A5): located in, EXP PMID:18603531; IEA
- APP: is active in, IBA | located in, IDA PMID:14527950; EXP PMID:20580937; IDA (part of cerebral cortex endothelial cell) PMID:26005850; IEA | part of, ISS
- APPL1 (adaptor protein, phosphotyrosine interacting with PH domain and leucine zipper 1): located in, IDA PMID:21645192; ISS; IEA
- ARRDC3: located in, EXP PMID:20559325; EXP PMID:23208550; IEA
- ARRDC4: located in, EXP PMID:23208550; IEA
- ATP11A: located in, EXP PMID:21914794; IEA
- ATP11B: located in, EXP PMID:23585472; IEA
- ATP9A (ATPase phospholipid transporting 9A): located in, IDA PMID:21914794; IEA
- BACE1: located in, EXP PMID:15615712; IDA PMID:15886016; IDA PMID:23109336; IDA PMID:24305806; 3 more
- BLOC1S1: part of, IEA
- BLTP3B: located in, IDA PMID:20163565; IDA PMID:35499567; IEA
- CACFD1: located in, EXP PMID:37348560; IEA
- CCDC158: located in, IDA PMID:39319391; IEA
- CD22: is active in, IBA | located in, IDA PMID:17562860
- CFTR: located in, IDA PMID:19398555
- CHMP1A: located in, IDA PMID:11559748
- CLCN3: located in, IDA PMID:12471024
- CLN3: located in, IDA PMID:15240864; IEA
- CLN6: is active in, IBA | located in, IDA PMID:17237713
- CNTNAP2: located in, IDA PMID:19706678
- COMMD1: located in, IDA PMID:25355947; IEA
- CRYZL1: located in, IDA PMID:37267905; NAS PMID:37267905; IEA
- CXCR4: colocalizes with, IDA (existence overlaps cellular response to chemokine) PMID:24790097 | located in, IDA PMID:21540189; IEA
- DBNL: located in, EXP PMID:14729663; IEA
- DNAJC13 (DnaJ heat shock protein family (Hsp40) member C13): located in, EXP PMID:18256511; IEA
- DNER (delta/notch like EGF repeat containing): located in, IDA PMID:11950833
- DTX3L: colocalizes with, IDA (existence overlaps cellular response to chemokine) PMID:24790097
- DYSF: located in, IDA PMID:20595382
- ECE1: located in, IDA PMID:18039931
- ECPAS: located in, IDA PMID:15496406
- EEA1: is active in, IBA | located in, IDA PMID:11741531; IDA PMID:12536145; IDA PMID:15229288; IDA PMID:15792797; 9 more
- ENTR1: is active in, IBA | located in, IDA PMID:23108400; IEA
- EPHA3: located in, IDA PMID:21135139
- ERBB2: located in, EXP PMID:31138794; IEA
- F2R: located in, IDA PMID:22547407; IDA (part of endothelial cell of umbilical vein) PMID:24732013
- F2RL1 (F2R like trypsin receptor 1): located in, IDA PMID:22547407
- F8A1: is active in, IBA | located in, IDA PMID:16476778; IPI PMID:34880419; IEA
- FERRY3: located in, IDA PMID:37267905; NAS PMID:37267905; IEA
- FLOT1: located in, IDA PMID:21399631
- FZD5: colocalizes with, IEA
- GATD1: located in, NAS PMID:37267905; IEA
- GGA1: located in, IDA PMID:15886016
- GPER1: located in, IDA PMID:21540189; IEA
- HAS3: located in, EXP PMID:26883802; IEA
- HFE: located in, IDA PMID:15880641
- HGS: is active in, IBA | located in, IDA PMID:10861283
- HLA-G: located in, IDA PMID:16366734; IEA
- HPS3: located in, NAS PMID:23247405
- HPS5: located in, NAS PMID:23247405
- HPS6: located in, NAS PMID:23247405
- HSPD1: located in, IDA PMID:11807771
- HTT: located in, IDA PMID:16476778; IPI PMID:34880419; IEA
- IGF2R (insulin like growth factor 2 receptor): located in, IMP PMID:17959629
- INPP5F: is active in, IBA | located in, IDA PMID:25869669; IEA
- ITCH: colocalizes with, IDA (existence overlaps cellular response to chemokine) PMID:24790097
- KCNQ1: colocalizes with, IMP PMID:23529131 | located in, IDA PMID:21957902; IEA
- KIAA0319: located in, IDA PMID:19419997
- KIF16B: located in, IDA PMID:15882625
- LAMP3: located in, IDA (part of epithelial cell of lung) PMID:21810281
- LAPTM4B: located in, IDA PMID:25588945
- LDLR: is active in, IBA | located in, IDA PMID:15166224; IDA PMID:17461796; IEA
- LDLRAP1: is active in, IBA | located in, IDA PMID:14528014; IEA
- LIPG: located in, IDA PMID:23918928
- LMTK2: located in, IDA PMID:18029400; IDA PMID:18429820
- LRP1: located in, IDA (part of cerebral cortex endothelial cell) PMID:26005850; NAS PMID:26005850; IEA
- LRP6: colocalizes with, IDA PMID:16890161 | located in, IEA
- MAP2K1: located in, TAS PMID:19565474; IEA
- MAP2K2: located in, TAS PMID:19565474; IEA
- MAPK1: located in, TAS PMID:19565474; IEA
- MAPK3: located in, TAS PMID:19565474; IEA
- MAPKAP1: is active in, IDA PMID:28143890
- MGRN1: is active in, IBA | located in, IDA PMID:17229889; EXP PMID:19737927; IEA
- MME: located in, IDA (part of neuron) PMID:15100223
- MVB12B: located in, IDA PMID:22232651
- MYO1B: located in, IDA PMID:16219689
- MYO5A: colocalizes with, IDA PMID:24006491
- NAPEPLD: located in, ISS
- NEURL1B: is active in, IBA | located in, ISS; IEA
- NF2: located in, IDA PMID:10861283
- NME1: located in, IDA PMID:37267906
- NOX1: located in, IDA PMID:17673675
- NRP1: located in, IEA; ISS PMID:23639442
- OCRL: located in, IDA PMID:21233288; IDA PMID:25869668
- PARM1: is active in, IBA | located in, IDA PMID:18027867
- PCSK9: located in, IDA PMID:17461796
- PHB1: located in, IDA (part of endothelial cell of umbilical vein) PMID:24732013
- PHETA1: is active in, IBA | located in, IDA PMID:21233288; IEA
- PHETA2: is active in, IBA | located in, IDA PMID:21233288; IEA
- PICALM: located in, IDA (part of cerebral cortex endothelial cell) PMID:26005850
- PLPP2: located in, IDA PMID:16467304
- PPP1R21: is active in, IBA | located in, IDA PMID:30520571; NAS PMID:37267905; IDA PMID:37267906; IEA
- PRDX3: located in, IDA PMID:15750338; IEA
- PSEN1 (presenilin 1): located in, EXP PMID:25394380; IEA
- PTP4A1: located in, EXP PMID:12235145; IEA
- PTPN1: is active in, IBA | located in, IDA PMID:21135139; ISS (part of endothelial cell of artery); IEA
- PTPN23: located in, IDA PMID:21757351; IEA
- RAB1A (RAB1A, member RAS oncogene family): located in, EXP PMID:21303926; IEA
- RAB22A: is active in, IBA | located in, IDA PMID:11870209; EXP PMID:16537905; IEA
- RAB29: located in, IDA (part of T cell) PMID:26021297; IEA
- RAB31: is active in, IBA | located in, IDA PMID:17189207; EXP PMID:21586568; IEA
- RAB32: located in, IDA PMID:22511774; IEA
- RAB38: located in, IDA PMID:22511774; IEA
- RAB5A: is active in, IBA | located in, IDA PMID:15078902; IDA PMID:15378032; IDA PMID:17562788; IDA PMID:18767904; 5 more
- RABEP1: located in, TAS PMID:8521472; IEA
- RABEP2: located in, EXP PMID:9524116; IEA
- RABGAP1L: located in, IDA PMID:16923123; IEA
- RABGEF1: located in, IMP PMID:23382462; IEA
- RAPGEF1: located in, IDA PMID:17724123; IEA
- RASEF: located in, IDA PMID:38901651; IEA
- RBSN (rabenosyn, RAB effector): located in, IDA PMID:35652444
- RHOD: located in, EXP PMID:24102721; IEA
- RIN3: located in, EXP PMID:18486601; IDA PMID:21586568; IEA
- RPS6KC1: is active in, IBA | located in, IDA PMID:15750338; IEA
- RUBCN: is active in, IBA | located in, IDA PMID:19270696; EXP PMID:20974968; IEA
- SERPINB1: located in, EXP PMID:23269243; IEA
- SH3GL3: part of, IEA
- SLC11A2: located in, IDA PMID:12475959; IDA PMID:15792797; IDA PMID:15880641; IDA PMID:18776082; 1 more
- SLC30A10: located in, IDA PMID:26728129
- SLC5A1: located in, IDA (part of epithelial cell of large intestine) PMID:12773314
- SLC9A3: located in, IDA PMID:25851603
- SLC9A9: located in, IDA PMID:24065030
- SNX12: located in, IDA PMID:22709416; IDA PMID:22719997; IEA
- SNX13: is active in, IBA | located in, IDA PMID:11729322
- SNX16: is active in, IBA | located in, IDA PMID:12813048
- SNX17: is active in, IBA | located in, IDA PMID:12169628; EXP PMID:14739284; EXP PMID:15121882; EXP PMID:15769472; 3 more
- SNX27: is active in, IBA | located in, IDA PMID:20733053; IDA PMID:21300787; IDA PMID:25851603; IEA
- SNX3: located in, IDA PMID:11433298; IDA PMID:18767904; EXP PMID:21725319; IDA PMID:22719997; 2 more
- SNX30 (sorting nexin family member 30): is active in, IDA PMID:32513819; IBA
- SNX32: located in, IDA PMID:37158588; EXP PMID:39073202; IEA
- SNX4 (sorting nexin 4): is active in, IDA PMID:32513819
- SNX5: located in, EXP PMID:17148574; EXP PMID:24610942; IEA
- SNX6: located in, EXP PMID:11485546; EXP PMID:17148574; EXP PMID:19935774; IEA
- SNX7: is active in, IDA PMID:32513819; IBA
- SORL1: located in, IDA PMID:21385844; IMP PMID:22621900; IDA PMID:24001769
- SORT1: located in, IDA PMID:11331584
- STAMBP: located in, EXP PMID:15314065; EXP PMID:17261583; IEA
- STEAP2: located in, IDA PMID:12095985
- STX6: located in, IDA PMID:10506127
- STX7: located in, IDA PMID:10564279; IDA PMID:18980942
- STX8: located in, IDA PMID:10564279
- TBC1D16: is active in, IBA | located in, IDA PMID:23019362
- TBC1D2B (TBC1 domain family member 2B): located in, IDA PMID:32623794; IEA
- TBCK: located in, NAS PMID:37267905; IEA
- TF: is active in, IBA | located in, IDA PMID:15880641; IEA
- TGFBRAP1: located in, IDA PMID:25266290; IEA
- TICAM1: is active in, IDA PMID:17982077
- TICAM2 (TIR domain containing adaptor molecule 2): located in, IDA PMID:19412184; IEA
- TLR3: is active in, IDA PMID:17982077 | located in, EXP PMID:25736436; IEA
- TM9SF4: located in, IDA PMID:19893578; IEA
- TMEM108: is active in, IBA | located in, ISS; IEA
- TMEM127: located in, IDA PMID:24334765
- TMEM230: located in, IDA PMID:27270108; IEA
- TOLLIP: located in, EXP PMID:15047686; EXP PMID:26320582; IEA
- TOM1: located in, IDA PMID:14613930; IDA PMID:15047686; IDA PMID:25588840; IDA PMID:26320582
- TRAK1: located in, IDA PMID:18675823; IEA
- TRIM3: located in, EXP PMID:32878999; IEA
- TSG101: located in, IDA PMID:11916981; IDA PMID:17229889
- USP10: is active in, IBA | located in, IDA PMID:19398555; IEA
- USP8: located in, IDA PMID:16520378; IEA
- UVRAG: located in, EXP PMID:18552835; IDA PMID:19270696; IEA
- VAMP8: located in, TAS PMID:9614193; IEA
- VCAM1: located in, IDA PMID:23474851
- VIPAS39: located in, IDA PMID:19109425; IEA
- VPS11: colocalizes with, IDA PMID:21148287 | located in, IEA
- VPS16: located in, EXP PMID:18552835; IDA PMID:19109425; IEA
- VPS18 (VPS18 core subunit of CORVET and HOPS complexes): located in, EXP PMID:18552835; IEA
- VPS26A (VPS26 retromer complex component A): located in, IDA PMID:15078903; EXP PMID:16190980; EXP PMID:16732284; EXP PMID:20682791; 1 more
- VPS28: located in, IDA PMID:11916981
- VPS33A: located in, IDA PMID:19109425; IEA
- VPS33B: located in, EXP PMID:21411634; IEA
- VPS35: located in, IDA PMID:18160348; IDA PMID:20164305; IDA PMID:27385586; IEA
- VPS4A: located in, IDA PMID:10637304; IDA PMID:15075231
- VPS8: is active in, IBA | located in, IDA PMID:25266290; IEA
- WASH2P: is active in, IBA | located in, IEA; ISS
- WASH3P: is active in, IBA | located in, IDA PMID:20175130; EXP PMID:20498093; IEA; ISS
- WASH4P: is active in, IBA | located in, IEA; ISS
- WASH6P: is active in, IBA | located in, IEA; ISS
- WASHC1: is active in, IBA | located in, IDA PMID:19922874; IEA; ISS
- WASHC2C: is active in, IBA | located in, IDA PMID:19922874
- WASHC4 (WASH complex subunit 4): located in, EXP PMID:23676666; IEA
- WASHC5: located in, EXP PMID:23085491; IDA PMID:23676666; IEA
- WDFY1: is active in, IBA | located in, IDA PMID:11739631; IDA PMID:25736436; IEA
- WDFY2: is active in, IBA | located in, IDA PMID:16792529; IEA
- WLS: located in, IDA PMID:18160348
- ZFYVE16 (zinc finger FYVE-type containing 16): located in, IDA PMID:11546807; IEA
- ZFYVE26: located in, IDA PMID:25365221
- ZFYVE9: located in, NAS PMID:12809483; IEA

Genes annotated directly: located in, IEA (54):
- A0AAG2TVC3
- ACKR1 (atypical chemokine receptor 1 (Duffy blood group))
- ACKR4 (atypical chemokine receptor 4)
- ANGPTL3 (angiopoietin like 3)
- ANXA2 (annexin A2)
- AP1AR (adaptor related protein complex 1 associated regulatory protein)
- ARF6 (ARF GTPase 6)
- CACNG7 (calcium voltage-gated channel auxiliary subunit gamma 7)
- CCDC154 (coiled-coil domain containing 154)
- CCDC93 (CCC complex scaffolding subunit CCDC93)
- CD1E (CD1e molecule)
- CHMP3 (charged multivesicular body protein 3)
- CORO1A (coronin 1A)
- CYTIP (cytohesin 1 interacting protein)
- DERL1 (derlin 1)
- DERL2 (derlin 2)
- DIAPH2 (diaphanous related formin 2)
- EPS15 (epidermal growth factor receptor pathway substrate 15)
- FGD2 (FYVE, RhoGEF and PH domain containing 2)
- FGD5 (FYVE, RhoGEF and PH domain containing 5)
- FKBP15 (FKBP prolyl isomerase family member 15)
- GGA3 (golgi associated, gamma adaptin ear containing, ARF binding protein 3)
- GPR107 (G protein-coupled receptor 107)
- GRIA1 (glutamate ionotropic receptor AMPA type subunit 1)
- HAVCR2 (hepatitis A virus cellular receptor 2)
- HMGB1 (high mobility group box 1)
- MAGEL2 (MAGE family member L2)
- MIB2 (MIB E3 ubiquitin protein ligase 2)
- NCSTN (nicastrin)
- NISCH (nischarin)
- NUMB (NUMB endocytic adaptor protein)
- PSEN2 (presenilin 2)
- PTP4A2 (protein tyrosine phosphatase 4A2)
- PTP4A3 (protein tyrosine phosphatase 4A3)
- RAP1GAP (RAP1 GTPase activating protein)
- RASGEF1B (RasGEF domain family member 1B)
- RFTN1 (raftlin, lipid raft linker 1)
- RHOB (ras homolog family member B)
- RNF11 (ring finger protein 11)
- SGK3 (serum/glucocorticoid regulated kinase family member 3)
- SIAH1 (siah E3 ubiquitin protein ligase 1)
- SIAH2 (siah E3 ubiquitin protein ligase 2)
- SLC35D3 (solute carrier family 35 member D3)
- SNX1 (sorting nexin 1)
- ST8SIA2 (ST8 alpha-N-acetyl-neuraminide alpha-2,8-sialyltransferase 2)
- TFRC (transferrin receptor)
- TLR4 (toll like receptor 4)
- TRAK2 (trafficking kinesin protein 2)
- TRIM27 (tripartite motif containing 27)
- UBE4B (ubiquitination factor E4B)
- VPS29 (VPS29 retromer complex component)
- VPS41 (VPS41 subunit of HOPS complex)
- WASF2 (WASP family member 2)
- WASHC3 (WASH complex subunit 3)

Genes annotated directly: is active in, IBA | located in, IEA (6):
ATP6V0D1, ATP6V0D2, EHD1, NSG1, PLEKHF2, WIPF3

Genes annotated directly: located in, ISS; IEA (28):
- AKT2 (AKT serine/threonine kinase 2)
- HAP1 (huntingtin associated protein 1)
- ANXA1 (annexin A1)
- KIFC1 (kinesin family member C1)
- RAP1A (RAP1A, member of RAS oncogene family)
- RUSC1 (RUN and SH3 domain containing 1)
- SH3GL2 (SH3 domain containing GRB2 like 2, endophilin A1)
- KDR (kinase insert domain receptor)
- ANK2 (ankyrin 2)
- ARAP1 (ArfGAP with RhoGAP domain, ankyrin repeat and PH domain 1)
- PLD4 (phospholipase D family member 4)
- PACSIN2 (protein kinase C and casein kinase substrate in neurons 2)
- MLC1 (modulator of VRAC current 1)
- NTRK2 (neurotrophic receptor tyrosine kinase 2)
- NIPA2 (NIPA magnesium transporter 2)
- WDFY4 (WDFY family member 4)
- MYO1D (myosin ID)
- C1orf210 (chromosome 1 open reading frame 210)
- NIPA1 (NIPA magnesium transporter 1)
- VPS26B (VPS26 retromer complex component B)
- ASTN2 (astrotactin 2)
- EPHA4 (EPH receptor A4)
- HYAL3 (hyaluronidase 3)
- SAMD9L (sterile alpha motif domain containing 9 like)
- TACR1 (tachykinin receptor 1)
- MMGT1 (membrane magnesium transporter 1)
- NOC4L (nucleolar complex associated 4 homolog)
- NTRK1 (neurotrophic receptor tyrosine kinase 1)

Genes annotated directly: located in, TAS (8):
APOA2, APOB, APOA4, APOA1, CD4, APOC3, APOE, APOC2

Genes annotated directly: is active in, IBA (15):
- EHD2 (EH domain containing 2)
- EHD3 (EH domain containing 3)
- EHD4 (EH domain containing 4)
- LTF (lactotransferrin)
- MELTF (melanotransferrin)
- NEURL3 (neuralized E3 ubiquitin protein ligase 3)
- PLEKHF1 (pleckstrin homology and FYVE domain containing 1)
- RAB17 (RAB17, member RAS oncogene family)
- RAB20 (RAB20, member RAS oncogene family)
- RAB21 (RAB21, member RAS oncogene family)
- RAB5B (RAB5B, member RAS oncogene family)
- RAB5C (RAB5C, member RAS oncogene family)
- RCSD1 (RCSD domain containing 1)
- SIGLEC1 (sialic acid binding Ig like lectin 1)
- SNX31 (sorting nexin 31)

Genes annotated directly: is active in, IBA | located in, ISS (4):
- NSG2 (neuronal vesicle trafficking associated 2)
- RAB11FIP5 (RAB11 family interacting protein 5)
- RAB14 (RAB14, member RAS oncogene family)
- WASHC2A (WASH complex subunit 2A)

Shown not to apply (6):
- ABCB9 (ATP binding cassette subfamily B member 9): located in, IDA PMID:17977821
- ASAH1 (N-acylsphingosine amidohydrolase 1): located in, IDA PMID:12764132
- CLTCL1 (clathrin heavy chain like 1): located in, IDA PMID:20065094
- CTNS (cystinosin, lysosomal cystine transporter): located in, IDA PMID:11150305
- MICALL1 (MICAL like 1): located in, IDA PMID:21795389
- SLC2A13 (solute carrier family 2 member 13): located in, ISS

Complexes and other annotated entities (12):
- Amyloid-beta protein 42 oligomeric complex: colocalizes with, IDA PMID:23386614
- BLOC-2 complex: located in, NAS PMID:23247405
- FERRY RAB5 effector complex: located in, NAS PMID:37267905
- Huntingtin-HAP40 endosomal complex: located in, IPI PMID:34880419
- Neuronal AP-3 Adaptor complex, sigma3a variant: located in, NAS PMID:23247405
- Neuronal AP-3 Adaptor complex, sigma3b variant: located in, NAS PMID:23247405
- Prolow-density lipoprotein receptor-related protein 1 complex: located in, NAS PMID:26005850
- Ubiquitous AP-1 Adaptor complex, sigma1a variant: located in, NAS PMID:23247405
- Ubiquitous AP-1 Adaptor complex, sigma1b variant: located in, NAS PMID:23247405
- Ubiquitous AP-1 Adaptor complex, sigma1c variant: located in, NAS PMID:23247405
- Ubiquitous AP-3 Adaptor complex, sigma3a variant: located in, NAS PMID:23247405
- Ubiquitous AP-3 Adaptor complex, sigma3b variant: located in, NAS PMID:23247405

Further genes annotated to more specific terms (125):
- ABCA7 (ATP binding cassette subfamily A member 7)
- ABCB6 (ATP binding cassette subfamily B member 6 (LAN blood group))
- APPL2 (adaptor protein, phosphotyrosine interacting with PH domain and leucine zipper 2)
- ARC (activity regulated cytoskeleton associated protein)
- ARL8B (ARF like GTPase 8B)
- ATP11C (ATPase phospholipid transporting 11C (ATP11C blood group))
- ATP13A3 (ATPase 13A3)
- ATP13A4 (ATPase 13A4)
- ATP7A (ATPase copper transporting alpha)
- B2M (beta-2-microglobulin)
- BOK (BCL2 family apoptosis regulator BOK)
- CAV1 (caveolin 1)
- CD207 (CD207 molecule)
- CD274 (CD274 molecule)
- CD8B (CD8 subunit beta)
- CDC50A (cell division cycle 50 P4-ATPase accessory subunit A)
- CDH1 (cadherin 1)
- CLCN4 (Cl-/H+ antiporter 4)
- CLEC10A (C-type lectin domain containing 10A)
- CLIP3 (CAP-Gly domain containing linker protein 3)
- CLVS1 (clavesin 1)
- CLVS2 (clavesin 2)
- CMTM6 (CKLF like MARVEL transmembrane domain containing 6)
- DAGLA (diacylglycerol lipase alpha)
- DKK1 (dickkopf Wnt signaling pathway inhibitor 1)
- DOP1B (DOP1 leucine zipper like protein B)
- EGFR (epidermal growth factor receptor)
- ENTREP1 (endosomal transmembrane epsin interactor 1)
- EPHA8 (EPH receptor A8)
- EPHB1 (EPH receptor B1)
- FCGR1A (Fc gamma receptor Ia)
- FCGR1BP (Fc gamma receptor Ib, pseudogene)
- FCMR (Fc mu receptor)
- FIG4 (FIG4 phosphoinositide 5-phosphatase)
- GGA2 (golgi associated, gamma adaptin ear containing, ARF binding protein 2)
- GPNMB (glycoprotein nmb)
- GPR65 (G protein-coupled receptor 65)
- GRIPAP1 (GRIP1 associated protein 1)
- HLA-A (major histocompatibility complex, class I, A)
- HLA-B (major histocompatibility complex, class I, B)
- HLA-C (major histocompatibility complex, class I, C)
- HLA-DRA (major histocompatibility complex, class II, DR alpha)
- HLA-E (major histocompatibility complex, class I, E)
- HLA-F (major histocompatibility complex, class I, F)
- HLA-H (major histocompatibility complex, class I, H (pseudogene))
- HSD17B6 (hydroxysteroid 17-beta dehydrogenase 6)
- IFITM3 (interferon induced transmembrane protein 3)
- INPP4A (inositol polyphosphate-4-phosphatase type I A)
- INPP5B (inositol polyphosphate-5-phosphatase B)
- KCNH1 (potassium voltage-gated channel subfamily H member 1)
- KIR2DL4 (killer cell immunoglobulin like receptor, two Ig domains and long cytoplasmic tail 4)
- KREMEN2 (kringle containing transmembrane protein 2)
- LAMP5 (lysosome associated membrane protein 5)
- LDLRAD4 (low density lipoprotein receptor class A domain containing 4)
- LITAF (lipopolysaccharide induced TNF factor)
- LLGL1 (LLGL scribble cell polarity complex component 1)
- LNPEP (leucyl and cystinyl aminopeptidase)
- MARCHF1 (membrane associated ring-CH-type finger 1)
- MARCHF3 (membrane associated ring-CH-type finger 3)
- MARCHF8 (membrane associated ring-CH-type finger 8)
- MCOLN3 (mucolipin TRP cation channel 3)
- MON2 (MON2 regulator of endosome-to-Golgi trafficking)
- MR1 (major histocompatibility complex, class I-related)
- MTMR2 (myotubularin related protein 2)
- MTMR4 (myotubularin related protein 4)
- NEU3 (neuraminidase 3)
- OR51E2 (olfactory receptor family 51 subfamily E member 2)
- OSBPL6 (oxysterol binding protein like 6)
- PDLIM4 (PDZ and LIM domain 4)
- PI4K2A (phosphatidylinositol 4-kinase type 2 alpha)
- PI4K2B (phosphatidylinositol 4-kinase type 2 beta)
- PIKFYVE (phosphoinositide kinase, FYVE-type zinc finger containing)
- PLA2G4B (phospholipase A2 group IVB)
- PLA2G4E (phospholipase A2 group IVE)
- PLD3 (phospholipase D family member 3)
- PMEPA1 (prostate transmembrane protein, androgen induced 1)
- PML (PML nuclear body scaffold)
- RAB44 (RAB44, member RAS oncogene family)
- RAB4A (RAB4A, member RAS oncogene family)
- RAB4B (RAB4B, member RAS oncogene family)
- RAC1 (Rac family small GTPase 1)
- RCC2 (regulator of chromosome condensation 2)
- REP15 (RAB15 effector protein)
- RUFY1 (RUN and FYVE domain containing 1)
- SH3GL1 (SH3 domain containing GRB2 like 1, endophilin A2)
- SLC15A4 (solute carrier family 15 member 4)
- SLC1A1 (solute carrier family 1 member 1)
- SLC31A1 (solute carrier family 31 member 1)
- SLC39A14 (solute carrier family 39 member 14)
- SLC5A7 (solute carrier family 5 member 7)
- SLC9A6 (solute carrier family 9 member A6)
- SNX19 (sorting nexin 19)
- SNX2 (sorting nexin 2)
- SNX20 (sorting nexin 20)
- SNX21 (sorting nexin family member 21)
- SNX8 (sorting nexin 8)
- SORCS2 (sortilin related VPS10 domain containing receptor 2)
- SPHK1 (sphingosine kinase 1)
- STAM (signal transducing adaptor molecule)
- STAM2 (signal transducing adaptor molecule 2)
- STEAP4 (STEAP4 metalloreductase)
- STX12 (syntaxin 12)
- SYNDIG1 (synapse differentiation inducing 1)
- TBC1D3 (TBC1 domain family member 3)
- TECPR1 (tectonin beta-propeller repeat containing 1)
- TLR9 (toll like receptor 9)
- TMEM163 (transmembrane protein 163)
- TMEM184A (transmembrane protein 184A)
- TMEM207 (transmembrane protein 207)
- TMEM63A (transmembrane protein 63A)
- TMEM63B (transmembrane protein 63B)
- TMEM72 (transmembrane protein 72)
- TMEM9B (TMEM9 domain family member B)
- TPCN1 (two pore segment channel 1)
- UBXN6 (UBX domain protein 6)
- VAC14 (VAC14 component of PIKFYVE complex)
- VAMP3 (vesicle associated membrane protein 3)
- VPS13B (vacuolar protein sorting 13 homolog B)
- VTI1B (vesicle transport through interaction with t-SNAREs 1B)
- WDR81 (WD repeat domain 81)
- WDR91 (WD repeat domain 91)
- WIPI1 (WD repeat domain, phosphoinositide interacting 1)
- WNT3A (Wnt family member 3A)
- ZFYVE28 (zinc finger FYVE-type containing 28)
- ZMPSTE24 (zinc metallopeptidase STE24)

GO term: early endosome
A membrane-bounded organelle that receives incoming material from primary endocytic vesicles that have been generated by clathrin-dependent and clathrin-independent endocytosis; vesicles fuse with the early endosome to deliver cargo for sorting into recycling or degradation pathways.
Identifier: GO:0005769
Parent terms: is a endosome
Child terms with annotated genes: early endosome membrane (215); early endosome lumen (3); postsynaptic early endosome (5)
